# negative regulation of blood vessel remodeling (GO:0060313)

Organism: Mus musculus
Source: miEAA, GO Annotations indirect mature

microRNAs (16):
- mmu-miR-24-3p
- mmu-miR-26a-5p
- mmu-miR-3105-5p
- mmu-miR-329-5p
- mmu-miR-34b-5p
- mmu-miR-3572-3p
- mmu-miR-466f-3p
- mmu-miR-466q
- mmu-miR-467f
- mmu-miR-669c-3p
- mmu-miR-684
- mmu-miR-7013-3p
- mmu-miR-7214-5p
- mmu-miR-7234-5p
- mmu-miR-758-3p
- mmu-miR-9-5p
